PMC3223826__F5
Homo sapiens, Harmonizome dataset PFOCR Pathway Figure Associations 2023

JAK2/STAT3 signaling pathway is required for growth of CD44+CD24- stem cell-like breast cancer cells in human tumors (Pathway Figure Optical Character Recognition, )

Study: PMC3223826
Link: https://pfocr.wikipathways.org/figures/PMC3223826__F5.html
Set type: pathway

Genes (14):
CD44, HABP2, IK, ILK, ISG15, KRT8, MED27, MMP14, PFKFB3, PLAUR, PPARG, PTGIS, SMAD3, VIM
